Disease: autosomal recessive limb-girdle muscular dystrophy
Species: Saccharomyces cerevisiae S288C
Database: Alliance of Genome Resources disease annotations
Description: A limb-girdle muscular dystrophy has material basis in autosomal recessive inheritance.
Identifier: DOID:0110274
Synonyms: recessive limb-girdle muscular dystrophy
Parent terms: is a autosomal recessive disease; is a limb-girdle muscular dystrophy
Child terms with annotated genes: autosomal recessive limb-girdle muscular dystrophy type 28 (2); autosomal recessive limb-girdle muscular dystrophy type 2L (2); autosomal recessive limb-girdle muscular dystrophy type 2T (1); autosomal recessive limb-girdle muscular dystrophy type 2M (2); autosomal recessive limb-girdle muscular dystrophy type 2K (1); autosomal recessive limb-girdle muscular dystrophy type 2N (3); muscular dystrophy-dystroglycanopathy type B14 (1)
Evidence codes: IEA electronic annotation

Associated genes (3):
- PMT3 (dolichyl-phosphate-mannose-protein mannosyltransferase PMT3): implicated via orthology, IEA based on POMT2 (Hsa)
- PMT2 (dolichyl-phosphate-mannose-protein mannosyltransferase PMT2): implicated via orthology, IEA based on POMT2 (Hsa)
- PMT6 (dolichyl-phosphate-mannose-protein mannosyltransferase PMT6): implicated via orthology, IEA based on POMT2 (Hsa)

Further genes annotated to more specific terms (6):
MNN14 MNN4 HMG2 PMT4 HMG1 PSA1
